thyroid cancer
Saccharomyces cerevisiae S288C, Alliance of Genome Resources disease annotations

An endocrine gland cancer located in the thyroid gland located in the neck below the thyroid cartilage.

Identifier: DOID:1781
Synonyms: cancer of the thyroid; cancer of thyroid; malignant neoplasm of thyroid gland; malignant tumour of thyroid gland; thyroid cancers; thyroid gland cancer
Parent terms: is a endocrine gland cancer; is a Thyroid Neoplasms
Child terms with annotated genes: thyroid gland carcinoma (19)
Evidence codes: IEA electronic annotation; IMP mutant phenotype; ISS sequence or structural similarity

Associated genes (3):
- FUS3 (mitogen-activated serine/threonine-protein kinase FUS3): marker via orthology, IEA based on MAPK1 (Hsa)
- ATP6 (F1F0 ATP synthase subunit a): implicated, IMP PMID:28986220; ISS based on MT-ATP6 (Hsa) PMID:28986220
- KSS1 (mitogen-activated serine/threonine-protein kinase KSS1): marker via orthology, IEA based on MAPK1 (Hsa)

Further genes annotated to more specific terms (19):
BDF1, BDF2, CTA1, CTT1, DIA3, DIP2, FKH1, PHO11, PHO12, PHO3, PHO5, PRE3, RRS1, TEL1, TEP1, TIM44, TPM1, VMA11, VMA3
